Organism: Caenorhabditis elegans
Source: TransmiR v3, ChIP-seq

Level 1: binding at a predicted promoter (6):
cel-mir-1824 cel-mir-1832a cel-mir-243 cel-mir-354 cel-mir-356a cel-mir-5549

Transcription factor: pes-1 (Forkhead box protein pes-1)
